Organism: Saccharomyces cerevisiae S288C
Source: Gene Ontology annotations
Aspect: molecular function
Evidence codes: IBA biological aspect of ancestor; IDA direct assay; IEA electronic annotation; IMP mutant phenotype; RCA reviewed computational analysis

Genes annotated directly (1):
- ALG5: enables, IDA PMID:8076653; IMP PMID:8076653; IEA; IBA; 1 more

GO term: dolichyl-phosphate beta-glucosyltransferase activity
Catalysis of the reaction: UDP-glucose + dolichyl phosphate = UDP + dolichyl beta-D-glucosyl phosphate.
Identifier: GO:0004581
Parent terms: is a UDP-glucosyltransferase activity
